Organism: Rattus norvegicus
Source: miEAA, miRWalk GO mature

microRNAs (3):
- rno-miR-543-5p
- rno-miR-26b-5p
- rno-miR-290

microRNA set: GO0051018 protein kinase a binding
